Organism: Caenorhabditis elegans
Source: WormEnrichr library Human Diseases from WormBase 2018
Set type: genes linked to a human disease

Genes (50):
- ubh-1 (Ubiquitin carboxyl-terminal hydrolase)
- ptc-1 (Protein patched homolog 1;SSD domain-containing protein)
- pmk-1 (Mitogen-activated protein kinase pmk-1)
- npr-24 (G-protein coupled receptors family 1 profile domain-containing protein)
- mir-241 (ncRNA)
- mir-64 (ncRNA)
- glrx-10 (Glutaredoxin-1)
- zip-2 (Transcription factor zip-2)
- daf-2 (Insulin-like receptor subunit beta;Protein kinase domain-containing protein;receptor protein-tyrosine kinase)
- mir-77 (ncRNA)
- atx-2 (Ataxin-2 homolog;Sm domain-containing protein)
- npr-4 (G-protein coupled receptors family 1 profile domain-containing protein)
- fpn-1.1 (Solute carrier family 40 member)
- dop-2 (Dopamine receptor 2)
- daf-16 (Forkhead box protein O)
- mir-80 (ncRNA)
- sel-5 (Serine/threonine-protein kinase sel-5)
- mir-83 (ncRNA)
- sec-22 (Vesicle-trafficking protein SEC22b)
- mir-238 (ncRNA)
- pink-1 (Serine/threonine-protein kinase pink-1, mitochondrial)
- mdl-1 (Mad-like protein 1)
- mrp-7 (Multidrug resistance protein mrp-7)
- mir-230 (ncRNA)
- vps-41 (Vacuolar protein sorting-associated protein 41 homolog)
- catp-6 (Cation-transporting ATPase 13A3;Cation-transporting P-type ATPase N-terminal domain-containing protein;putative cation-transporting ATPase catp-6)
- yif-1 (Protein YIF1)
- mir-84 (ncRNA)
- mir-1 (ncRNA)
- gipc-1 (PDZ domain-containing protein)
- hda-6 (Histone deacetylase 6;UBP-type domain-containing protein;histone deacetylase)
- mir-50 (ncRNA)
- djr-1.2 (Glutathione-independent glyoxalase DJR-1.2)
- gpi-1 (Glucose-6-phosphate isomerase)
- rtcb-1 (RNA-splicing ligase RtcB homolog)
- adh-5 (Alcohol dehydrogenase class-3)
- nhr-6 (Nuclear hormone receptor family member nhr-6)
- pdr-1 (E3 ubiquitin-protein ligase parkin;RBR-type E3 ubiquitin transferase;Ubiquitin-like domain-containing protein)
- gba-2 (Putative glucosylceramidase 2)
- djr-1.1 (Glutathione-independent glyoxalase DJR-1.1)
- sek-1 (Dual specificity mitogen-activated protein kinase kinase sek-1)
- ptl-1 (Microtubule-associated protein)
- tor-2 (Torsin)
- ida-1 (Receptor-type tyrosine-protein phosphatase-like ida-1)
- mir-48 (ncRNA)
- hpk-1 (Homeodomain-interacting protein kinase 1)
- lrk-1 (Leucine-rich repeat serine/threonine-protein kinase 1)
- mir-65 (ncRNA)
- gba-1 (Putative glucosylceramidase 1)
- spcs-2 (Signal peptidase complex subunit 2)

Gene list: Parkinson's disease(DOID:14330)
